Organism: Schizosaccharomyces pombe
Source: PomBase single-locus phenotype annotations

Genes whose perturbation gives this phenotype (1):
- fil1 (zf-GATA type transcription factor): fil1delta (deletion, cell growth assay) PMID:31456006

Phenotype: decreased RNA level during cellular response to leucine starvation
A cell phenotype observed in the vegetative growth phase of the life cycle in which the amount of RNA measured in a cell during a cellular response to leucine starvation is lower than normal. Total RNA or a specific RNA may be affected.
Identifier: FYPO:0007117
Synonyms: decreased RNA level during cellular response to leucine depletion; decreased RNA level during cellular response to leucine deprivation; decreased RNA level during cellular response to leucine starvation during vegetative growth; decreased RNA level during leucine starvation; decreased transcript level during cellular response to leucine starvation; reduced RNA level during cellular response to leucine starvation
Parent terms: is a decreased RNA level during vegetative growth
